Organism: Homo sapiens
Source: Harmonizome dataset COSMIC Cell Line Gene Mutation Profiles
Set type: cell line
Association: gene-cell line associations by mutation of gene in cell line
Measurement: gene mutation by data aggregation

Genes (202):
USP43, NFATC2, DMXL2, COBLL1, EGFL6, SERPINB12, RGS7, OR4C12, GPRIN3, NSUN5, TAS1R2, LCT, XAB2, ITSN2, TNK1, ABCB11, PREX2, KRTAP5-2, NAA11, SGCD, AKNAD1, MIA2, MUC12, TRIO, TLR4,
ARHGAP31, POTED, SFTPB, PCDHB7, ACAD11, RB1, ANKLE1, ZFP82, ASTN1, ZMAT1, GRIN2B, RTN4R, GRIK3, ZNF765, RAE1, FXYD7, ABCG5, SAMSN1, UTP14C, CABS1, CPN1, TYK2, CHRNA9, SAMD3, IGF2BP2,
PCDHGB2, BRCA2, ITGA10, RNF175, SRCAP, GK, CRYBA4, TMPRSS15, SECISBP2L, NUP188, CCDC78, CAPN1, PTEN, ANKMY1, TP53, GALNT5, CASR, BMP6, AMOTL1, FRMPD1, MYO5B, RFTN1, C7, PKD1, CARD11,
ANO3, CIZ1, RBM14, GLI1, MRE11, PTPN7, FAT2, TAGLN3, MAP10, SAMD9, RASAL1, BCL11B, SOD2, PTPRT, PSG1, GATA1, SLC12A4, MTUS2, B3GNT1, CENPB, CYP4F3, MUC17, BAZ2A, AFDN, GNAT2,
KMT2C, PTGFR, WNK3, PCDHB18P, MTCH2, TJP2, ELMOD3, OR9K2, TRIM46, EIF4G1, TMPRSS11D, XIRP2, PSG2, PRG4, TUBA3D, SETD5, DCAF5, ZNF148, CASP8AP2, HMCN1, GHR, RBM27, LPL, ABCC5, DEF8,
SVEP1, ELAVL2, PTCH2, PCCA, GAGE2D, STARD7, MAP6, SSX3, HENMT1, FBXO24, VWA3B, XYLT1, PHIP, GIGYF1, HIP1R, TATDN2, OR4C16, PRDM2, SPTA1, ZFYVE9, BPTF, NAA40, SLC35F5, GALR1, CD274,
GJA5, OR52E4, KRT37, ZBTB9, RDH12, GATB, PRB3, GDA, EEA1, OR52A5, CLDN22, VPS37A, CA12, TPST2, HDAC9, COL18A1, KIF5A, NF1, OR51L1, RAD52, PLCB2, TMEM69, LETMD1, CLCN2, OR8J3,
POP1, DNAJC4, CCDC93, RFPL4A, GPNMB, NBPF3, MSL2, NUCKS1, RAPGEF5, MYBPC1, ARAP3, API5, GPRASP1, AKAP13, CACNA1E, ZNF695, GMFG, YLPM1, IFT70A, CFTR, RPL5, OR3A2, RIPOR1, TGM1, FEZ1,
IGSF8, TLN2

Gene list: D-542MG
